microRNA set: ALG5
Species: Homo sapiens
Database: miEAA, miRTarBase mature

microRNAs (1):
- hsa-miR-24-3p
